Organism: Gallus gallus
Source: Gene Ontology annotations
Aspect: molecular function
Evidence codes: IBA biological aspect of ancestor; IEA electronic annotation; IPI physical interaction; ISS sequence or structural similarity

Genes annotated directly (7):
- ADGRV1 (adhesion G protein-coupled receptor V1): enables, IBA
- GPSM1 (G protein signaling modulator 1): enables, IBA
- GPSM2 (G protein signaling modulator 2): enables, IBA
- RIC8B (RIC8 guanine nucleotide exchange factor B): enables, IBA; IEA
- RIC8A (RIC8 guanine nucleotide exchange factor A): enables, IBA; IEA; ISS
- RGS22: enables, IEA; IBA
- RHO (rhodopsin): enables, IPI with UniProtKB:Q5F3B5 (occurs in retina; occurs in retina) PMID:12196552; IPI with GNA11 (occurs in retina) PMID:12196552; IPI with GNA11 (occurs in retina; occurs in retina) PMID:12196552; IPI with GNAT1 (occurs in retina; occurs in retina) PMID:12196552

Genes annotated directly: enables, IEA (8):
RGS1, DRD2, RGS10, NPY2R, RGS14, RGS7, SASH1, CCDC88A

GO term: G-protein alpha-subunit binding
Binding to a G-protein alpha subunit. The alpha subunit binds a guanine nucleotide.
Identifier: GO:0001965
Synonyms: G-alpha protein subunit binding
Parent terms: is a protein binding
